GO term: proteasome core complex, alpha-subunit complex
Species: Gallus gallus
Database: Gene Ontology annotations
Description: The proteasome core subcomplex that constitutes the two outer rings of the proteasome core complex. An example of this component is found in Mus musculus.
Identifier: GO:0019773
Parent terms: is a intracellular protein-containing complex; part of proteasome core complex
Aspect: cellular component
Evidence codes: IBA biological aspect of ancestor; IEA electronic annotation; ISS sequence or structural similarity

Genes annotated directly (7):
- PSMA3 (proteasome subunit alpha 3): part of, IEA
- A0A8V0XZ67: part of, IEA
- PSMA2 (proteasome subunit alpha 2): part of, IBA; IEA
- PSMA6 (proteasome subunit alpha 6): part of, IEA
- PSMA7 (proteasome subunit alpha 7): part of, IEA; IBA; ISS
- PSMA5 (proteasome subunit alpha 5): part of, IEA; IBA
- PSMA1 (proteasome subunit alpha 1): part of, IEA; IBA; ISS
